# Skin_VanGele04_46genes

Organism: Homo sapiens
Source: GeneSigDB
Tissue: Skin
Study organism: Human
Platform: Custom cDNA Array
Source paper: PMID 14755241, Table2a1

Table 2a List of Classic and Variant MCC classifier genes (Classic specific genes) *Spot location of each gene on either the Atlas Human (H) or Cancer (C) arrays. **GenBank accession number. ***Fold change was calculated by dividing the mean expression level of all Classic MCC cell lines to the mean expression level of all Variant MCC cell lines for Classic specific genes (and vice versa for Variant specific genes). ****Chromosomal location of each gene. *****Expression of a number of genes was confirmed by real-time quantitative RT?PCR. The Spearman rank correlation coefficient (%) was calculated between the array gene-expression levels and the real-time RT?PCR levels. ND  not done.

Genes (46):
- PPP2R5B (protein phosphatase 2 regulatory subunit B'beta)
- SLC1A4 (solute carrier family 1 member 4)
- CHRNB2 (cholinergic receptor nicotinic beta 2 subunit)
- CPE (carboxypeptidase E)
- PCSK2 (proprotein convertase subtilisin/kexin type 2)
- CTNND2 (catenin delta 2)
- PTPRZ1 (protein tyrosine phosphatase receptor type Z1)
- CXCR4 (C-X-C motif chemokine receptor 4)
- TP73 (tumor protein p73)
- PIK3R2 (phosphoinositide-3-kinase regulatory subunit 2)
- CDK2AP1 (cyclin dependent kinase 2 associated protein 1)
- RFC5 (replication factor C subunit 5)
- MADD (MAP kinase activating death domain)
- GRK2 (G protein-coupled receptor kinase 2)
- CDKN2D (cyclin dependent kinase inhibitor 2D)
- RPS6KA1 (ribosomal protein S6 kinase A1)
- BTG2 (BTG anti-proliferation factor 2)
- CDK5R1 (cyclin dependent kinase 5 regulatory subunit 1)
- POLE (DNA polymerase epsilon, catalytic subunit)
- MAPK3 (mitogen-activated protein kinase 3)
- DCX (doublecortin)
- ADCY1 (adenylate cyclase 1)
- HGS (hepatocyte growth factor-regulated tyrosine kinase substrate)
- JAG2 (jagged canonical Notch ligand 2)
- CACNB3 (calcium voltage-gated channel auxiliary subunit beta 3)
- FGF12 (fibroblast growth factor 12)
- SHMT1 (serine hydroxymethyltransferase 1)
- MCM3 (minichromosome maintenance complex component 3)
- GSTZ1 (glutathione S-transferase zeta 1)
- NTN3 (netrin 3)
- MARCKSL1 (MARCKS like 1)
- PKD1 (polycystin 1, transient receptor potential channel interacting)
- KCNN1 (potassium calcium-activated channel subfamily N member 1)
- LPAR2 (lysophosphatidic acid receptor 2)
- JUP (junction plakoglobin)
- PASK (PAS domain containing serine/threonine kinase)
- INSIG1 (insulin induced gene 1)
- SCG5 (secretogranin V)
- SNAP25 (synaptosome associated protein 25)
- CLCN5 (Cl-/H+ antiporter 5)
- IGHG3 (immunoglobulin heavy constant gamma 3 (G3m marker))
- DDR1 (discoidin domain receptor tyrosine kinase 1)
- DUSP8 (dual specificity phosphatase 8)
- SORL1 (sortilin related receptor 1)
- TROAP (trophinin associated protein)
- SPINT2 (serine peptidase inhibitor, Kunitz type 2)
